# photoreceptor cell outer segment organization

Organism: Rattus norvegicus
Source: Gene Ontology annotations
Aspect: biological process
Evidence codes: IBA biological aspect of ancestor; IEA electronic annotation; IMP mutant phenotype; ISO sequence orthology; ISS sequence or structural similarity

A process that is carried out at the cellular level and results in the assembly, arrangement of constituent parts, or disassembly of the outer segment of a photoreceptor cell, a sensory cell that reacts to the presence of light. The outer segment of the photoreceptor cell contains the light-absorbing materials.

Genes annotated directly (7):
- Ahi1 (Abelson helper integration site 1): acts upstream of or within, ISO | involved in, ISS; ISO
- Cdhr1 (cadherin-related family member 1): involved in, ISO
- Pcare (photoreceptor cilium actin regulator): acts upstream of or within, ISO | involved in, IBA
- Tmem67 (transmembrane protein 67): involved in, IMP PMID:23516626
- Rp1 (RP1, axonemal microtubule associated): involved in, IBA; IEA; ISO
- Rp1l1 (RP1 like 1): involved in, IBA
- Nphp1 (nephrocystin 1): involved in, ISO

Genes annotated directly: acts upstream of or within, ISO (10):
- Cngb1 (cyclic nucleotide gated channel subunit beta 1)
- Bbs4 (Bardet-Biedl syndrome 4)
- Prcd (photoreceptor disc component)
- Ift140 (intraflagellar transport 140)
- Mfsd2a (MFSD2 lysolipid transporter A, lysophospholipid)
- Ift20 (intraflagellar transport 20)
- Crb1 (crumbs cell polarity complex component 1)
- Prph2 (peripherin 2)
- Rom1 (retinal outer segment membrane protein 1)
- Nphp4 (nephrocystin 4)

Identifier: GO:0035845
Synonyms: photoreceptor cell outer segment organisation; photoreceptor outer segment organization
Parent terms: is a cellular component organization; part of photoreceptor cell development
